Nasal Polyps
Homo sapiens, Enrichr library DisGeNET

Set type: genes associated with a disease
Resource: https://www.disgenet.org

Genes (218):
S100A9 MUC1 SOCS1 TNFSF13B LEP DNAI1 PLA2G10 KITLG TWIST1 CSF2 LCN2 CPA3 COX5A CKAP4 HLA-G SPAG11B CCL11 PLA2G2A CCL3 MTOR SPP1 DEFB1 FCER2 LEPR VEGFA
SDC1 PTGS2 IL17B TLR9 CCL5 CD207 CD163 CD1A CD40 DUOX1 SLC5A8 XRCC1 HPGDS TP63 LYST CAT CFTR REG1A FOXP3 IFNA13 LGALS1 SMN2 FOSB AICDA JUNB
CCL18 PTPRC IL17RB PEBP1 CXCL8 TRAF3IP2 TFAP2A MRC1 TNFRSF9 CCL17 YWHAZ IL22RA1 CCL24 STATH AP2A1 CD19 SCGB1A1 IL5 ARSA TGFB2 MT-CYB IL1R2 VIM TRPV3 IL6
IL4 CD69 CD68 SCGB2A2 LTB4R KIF3A TNF CYSLTR2 SELE TLR3 ODAD3 HDAC2 SLC26A4 LTB4R2 ITGAX CCL2 OCLN PLA2G2E RNASE3 RNPEP PLA2G2D TNFSF4 TRAF6 OSM IL2
HYDIN DNAAF3 MMP2 RPE65 CBLIF IDO1 VCAM1 IL22 SCGB1C1 MUC5AC CCL13 SYT1 IL19 IL5RA TP73 CPOX IL10 SCGB1C2 SOCS3 IL25 TERT PTGDS AHR TLR2 MT-CO1
MUC4 S100A7 WNK1 MUC5B TAPBP SELP MMP9 RAG2 BRAF IL9 NKX2-1 BPIFA1 SCGB3A2 CXCR5 TP53 CCR3 JUN TBX21 SIRT1 AMT GATA3 IL13 SPAG11A IL1B TAP1
BPIFB2 PLA2G1B TNFRSF25 BIRC5 IFNB1 STK11 SMN1 RAG1 IFNG UVRAG MMP17 MET IL33 ANXA1 TFDP2 MUC2 CD1C IL9R RELA MYDGF CRLF2 EMP1 JUND APC CLCN2
CYSLTR1 CPA4 PDGFB ODAD4 TLR4 CLCN3 IL17A TGFB1 IL1A ZMYND10 GORASP1 THBD IL17C PTGDR2 STAT3 MT-CO2 TAP2 DNAAF11 EGFR SCGB2A1 IFNA1 FOS MUC8 NR3C1 SLC12A2
FBXO8 ICAM1 COX8A S100A8 ORAI1 TSLP IL17RA IL21 CHI3L1 MIR1290 MSX2 A2M EIF4EBP1 PTGER2 PTGS1 PLB1 CLEC4C ARHGAP24
